Gene set: htr1a
Species: Homo sapiens
Database: Harmonizome dataset GeneRIF Biological Term Annotations
Description: 5-hydroxytryptamine (serotonin) receptor 1A, G protein-coupled. This gene encodes a G protein-coupled receptor for 5-hydroxytryptamine (serotonin), and belongs to the 5-hydroxytryptamine receptor subfamily. Serotonin has been implicated in a number of physiologic processes and pathologic conditions. Inactivation of this gene in mice results in behavior consistent with an increased anxiety and stress response. Mutation in the promoter of this gene has been associated with menstrual cycle-dependent periodic fevers. [provided by RefSeq, Jun 2012] (NCBI Entrez Gene Database, 3350)
Set type: biological term
Association: gene-biological term associations from literature-supported statements describing functions of genes
Measurement: association by literature curation

Genes (10):
HTR1A, HTR1B, HTR2A, HTR2C, HTR6, LHPP, RNF180, SLC6A4, TPH1, TPH2
